Curated Gene Ontology annotations of one organism
Evidence codes: ISS sequence or structural similarity

mitochondrial electron transport, NADH to ubiquinone (biological process, GO:0006120)
- MT-ND2 (NADH-ubiquinone oxidoreductase chain 2): involved in, ISS

mitochondrial respiratory chain complex I assembly (biological process, GO:0032981)
- MT-ND2: involved in, ISS

mitochondrial inner membrane (cellular component, GO:0005743)
- MT-ND2: located in, ISS

NADH dehydrogenase (ubiquinone) activity (molecular function, GO:0008137)
- MT-ND2: enables, ISS

Organism: Ozimops beccarii
